Gene list: Barber Say Syndrome
Species: Homo sapiens
Database: Harmonizome dataset DisGeNET Gene-Disease Associations
Link: https://www.disgenet.org/browser/0/1/0/C1319466
Set type: disease
Association: gene-disease associations curated from genetic association studies
Measurement: genetic association by data aggregation from genome-wide association and other genetic association studies

Genes (21):
- ADIPOQ (adiponectin, C1Q and collagen domain containing)
- AHSA1 (activator of HSP90 ATPase activity 1)
- AIMP2 (aminoacyl tRNA synthetase complex interacting multifunctional protein 2)
- C3 (complement C3)
- CASP1 (caspase 1)
- CRK (CRK proto-oncogene, adaptor protein)
- FGFR2 (fibroblast growth factor receptor 2)
- GP1BA (glycoprotein Ib platelet subunit alpha)
- GP1BB (glycoprotein Ib platelet subunit beta)
- GP9 (glycoprotein IX platelet)
- GRAP2 (GRB2 related adaptor protein 2)
- IL1B (interleukin 1 beta)
- MAPK1 (mitogen-activated protein kinase 1)
- MAPK14 (mitogen-activated protein kinase 14)
- NLRP3 (NLR family pyrin domain containing 3)
- POLDIP2 (DNA polymerase delta interacting protein 2)
- RNF19A (ring finger protein 19A, RBR E3 ubiquitin protein ligase)
- RYR1 (ryanodine receptor 1)
- TWIST2 (twist family bHLH transcription factor 2)
- VWF (von Willebrand factor)
- XYLT1 (xylosyltransferase 1)
